GO term: interleukin-5 receptor activity
Species: Canis lupus familiaris
Database: Gene Ontology annotations
Description: Combining with interleukin-5 and transmitting the signal from one side of the membrane to the other to initiate a change in cell activity.
Identifier: GO:0004914
Synonyms: IL-5 receptor activity; IL-5R
Parent terms: is a cytokine receptor activity
Aspect: molecular function
Evidence codes: IEA electronic annotation

Genes annotated directly (1):
- IL5RA (interleukin 5 receptor subunit alpha): enables, IEA
